Organism: Rattus norvegicus
Source: miEAA, miRBase Seed family mature

microRNAs (1):
rno-miR-770-3p

microRNA set: UGGGCCU
